Gene list: B Lymphocytopenia
Species: Homo sapiens
Database: Harmonizome dataset DisGeNET Gene-Phenotype Associations
Description: An abnormal decrease from the normal count of B cells. (Human Phenotype Ontology, HP_0010976)
Link: https://www.disgenet.org/browser/0/1/0/C1855067
Set type: phenotype
Association: gene-phenotype associations curated from genetic association studies
Measurement: genetic association by data aggregation from genome-wide association and other genetic association studies

Genes (12):
NBN, RAG1, GFI1, RAG2, ADA, TCF3, NHEJ1, IKZF1, ICOS, DOCK8, JAK3, STAT1
